Phenotype: Cervical vertebral dysplasia
Species: Homo sapiens
Database: Human Phenotype Ontology gene annotations
Description: Dysplasia of the cervical vertebral column.
Identifier: HP:0008469
Parent terms: is a Abnormal cervical spine morphology

Genes with this phenotype in their diseases (2):
- ARSL (arylsulfatase L): Brachytelephalangic chondrodysplasia punctata (ORPHA:79345, occasional)
- POLR3A (RNA polymerase III subunit A): Wiedemann-Rautenstrauch syndrome (ORPHA:3455, occasional)
